Gene list: hypoxia-inducible factor-1alpha signaling pathway
Species: Homo sapiens
Database: Harmonizome dataset GO Biological Process Annotations 2015
Description: A series of molecular signals mediated by hypoxia-inducible factor (HIF1) in response to lowered oxygen levels (hypoxia). Under hypoxic conditions, the oxygen-sensitive alpha-subunit of hypoxia-inducible factor (HIF)-1 dimerizes with a HIF1-beta subunit (also called ARNT or aryl-hydrocarbon-receptor nuclear translocator), translocates to the nucleus and activates transcription of genes whose products participate in responding to hypoxia. (Gene Ontology, GO_0097411)
Link: http://amigo.geneontology.org/amigo/term/GO:0097411
Set type: biological process

Genes (2):
PDK1, PDK3
